Organism: Escherichia coli K-12
Source: Gene Ontology annotations
Aspect: cellular component
Evidence codes: IBA biological aspect of ancestor; IMP mutant phenotype; IPI physical interaction

Genes annotated directly (4):
- sdhA (succinate:quinone oxidoreductase, FAD binding protein): part of, IPI PMID:12560550; IMP PMID:6383359; IBA
- sdhB (succinate:quinone oxidoreductase,): part of, IPI PMID:12560550
- sdhC (succinate:quinone oxidoreductase, membrane protein SdhC): part of, IPI PMID:12560550
- sdhD (succinate:quinone oxidoreductase, membrane protein SdhD): part of, IPI PMID:12560550

GO term: respiratory chain complex II (succinate dehydrogenase)
A part of the respiratory chain, containing the four polypeptide subunits of succinate dehydrogenase, flavin-adenine dinucleotide and iron-sulfur. Catalyzes the oxidation of succinate by ubiquinone. Connects the TCA cycle with the respiratory chain.
Identifier: GO:0045273
Parent terms: is a membrane protein complex; is a respiratory chain complex; is a oxidoreductase complex
